# Muscle eye brain disease

Organism: Homo sapiens
Source: Enrichr library Rare Diseases GeneRIF Gene Lists
Set type: genes associated with a disease
Resource: https://www.ncbi.nlm.nih.gov/gene/about-generif

Genes (42):
CLCN1, CRPPA, FKRP, LARGE1, POMGNT1, FKTN, POMK, CDKL5, LMNA, MACC1, SYNM, LAMA2, SGCA, DDHD1, LAMB1, PNPLA6, PEX5, B4GAT1, TRIM37, WWP1, HCRT, SLITRK6, RYR1, GMPPB, DAG1,
B3GALNT2, HIF1A, COLQ, VAPB, POMT2, SLC35A1, RXYLT1, INPP5K, POMT1, TNF, POMGNT2, B3GNT2, COL4A1, SCN4A, MT-ND3, SLC25A46, GOLPH3
